# diphosphoinositol-polyphosphate diphosphatase activity

Organism: Canis lupus familiaris
Source: Gene Ontology annotations
Aspect: molecular function
Evidence codes: IEA electronic annotation

Catalysis of the reaction: diphospho-1D-myo-inositol polyphosphate + H2O = 1D-myo-inositol polyphosphate + phosphate.

Genes annotated directly (3):
- LOC119879134 (diphosphoinositol polyphosphate phosphohydrolase 3-beta): enables, IEA
- NUDT3 (nudix hydrolase 3): enables, IEA
- NUDT4 (nudix hydrolase 4): enables, IEA

Identifier: GO:0008486
Synonyms: diphospho-myo-inositol-polyphosphate diphosphohydrolase activity; diphosphoinositol polyphosphate phosphohydrolase activity; diphosphoinositol-polyphosphate phosphohydrolase activity
Parent terms: is a pyrophosphatase activity
Child terms with annotated genes: inositol diphosphate tetrakisphosphate diphosphatase activity (1); inositol diphosphate pentakisphosphate diphosphatase activity (2)
